Compounds and their targets, DGIdb
Organism: Homo sapiens

KRDULPYOVRWKMA-UHFFFAOYSA-N: TYRO3 (TTD)
US10053465, 5: TYRO3 (TTD)
BDBM50444059: TYRO3 (TTD)
BDBM50444062: TYRO3 (TTD)
BDBM50444058: TYRO3 (TTD)
LDC1267: TYRO3 (inhibitor; GuideToPharmacology); AXL (inhibitor; GuideToPharmacology); MERTK (inhibitor; GuideToPharmacology)
COMPOUND 21 [PMID: 23312943]: TYRO3 (inhibitor; GuideToPharmacology); MAP4K4 (inhibitor; GuideToPharmacology)
FLX-787: TYRP1 (TTD)
FLANVOTUMAB: TYRP1 (other/unknown; ChEMBL, TTD)
HYRTIOERECTINE B: UBA1 (DTC)
HIMEIC ACID A: UBA1 (DTC)
PMID25553724-Compound-US20130237529 35: UBC (TTD)
PMID25553724-Compound-US20130237529 36: UBC (TTD)
EN450: UBE2D1 (GuideToPharmacology)
EN67: UBE2D2 (GuideToPharmacology)
SPERMINE TETRAHYDROCHLORIDE: UBE2N (DTC)
ASN06356088: UBE2N (DTC)
IMIDOCARB DIPROPIONATE: UBE2N (DTC); PAX8 (DTC); POLH (DTC)
LDN-91946: UCHL1 (inhibitor; GuideToPharmacology)
COMPOUND 6 [PMID: 17948018]: UCHL3 (inhibitor; GuideToPharmacology)
ELIGLUSTAT: UGCG (TdgClinicalTrial); CYP2D6 (FDA, PharmGKB)
LUCERASTAT: UGCG (inhibitor; ChEMBL)
MIGLUSTAT: UGCG (inhibitor; ChEMBL, GuideToPharmacology, TEND, TTD, TdgClinicalTrial); GANAB (DTC)
VENGLUSTAT: UGCG (inhibitor; ChEMBL, GuideToPharmacology, TTD)
ELIGLUSTAT TARTRATE: UGCG (inhibitor; ChEMBL, TTD)
T-690: UGCG (inhibitor; GuideToPharmacology)
RALTEGRAVIR POTASSIUM: UGT1A1 (FDA); UGT1A9 (PharmGKB); ERVW-4 (inhibitor; ChEMBL)
FOLFIRINOX: UGT1A1 (PharmGKB)
raloxifene 6-glucuronide: UGT1A1 (PharmGKB)
clozapine 5-N-glucuronide: UGT1A4 (PharmGKB)
tamoxifen-n-glucuronide: UGT1A4 (PharmGKB)
desmethylclozapine glucuronide: UGT1A4 (PharmGKB)
ALOE VERA GEL: UGT1A9 (NCI)
cotinine glucuronide: UGT1A9 (PharmGKB)
SIPOGLITAZAR: UGT2B15 (PharmGKB)
BUPRENORPHINE/NALOXONE: UGT2B7 (PharmGKB)
clozapine N+ glucuronide: UGT2B@ (PharmGKB)
SBI-0206965: ULK1 (inhibitor; GuideToPharmacology)
SBP-7455: ULK2 (inhibitor; GuideToPharmacology); ULK1 (inhibitor; GuideToPharmacology)
COMPOUND 15 [PMID: 24900237]: ULK3 (inhibitor; GuideToPharmacology); ALK (inhibitor; GuideToPharmacology); INSR (inhibitor; GuideToPharmacology)
